Organism: Rattus norvegicus
Source: PathWhiz, Enrichment Map gene sets
Note: members projected from human orthologs

Genes (7):
- Gnaq (G protein subunit alpha q)
- Gnb1 (G protein subunit beta 1)
- Hrh1 (histamine receptor H 1)
- Itpr1 (inositol 1,4,5-trisphosphate receptor, type 1)
- Nfkb1 (nuclear factor kappa B subunit 1)
- Plcb1 (phospholipase C beta 1)
- Prkcb (protein kinase C, beta)

Pathway: Loratadine H1-Antihistamine Action
Identifier: PW061144
